Disease: primary autosomal recessive microcephaly 23
Species: Danio rerio
Database: Alliance of Genome Resources disease annotations
Description: A primary autosomal recessive microcephaly that has material basis in homozygous mutation in the NCAPH gene on chromosome 2q11.
Identifier: DOID:0051034
Synonyms: MCPH23
Parent terms: is a autosomal recessive primary microcephaly
Evidence codes: IEA electronic annotation

Associated genes (1):
- ncaph (non-SMC condensin I complex, subunit H): implicated via orthology, IEA based on NCAPH (Hsa)
